PMC7059712-40478 2020 907 MOESM4 ESM.xlsx-B F M 30 65 Vs 30 up-F30 65 Vs F30 Up
Homo sapiens, Enrichr library Rummagene signatures

Study: PMC7059712
Set type: gene sets mined from supplementary tables of open-access papers
Resource: https://rummagene.com/

Labelled up (88):
- ACSS3 (acyl-CoA synthetase short chain family member 3)
- ADAMTS1 (ADAM metallopeptidase with thrombospondin type 1 motif 1)
- AHI1 (Abelson helper integration site 1)
- ALDH1L1 (aldehyde dehydrogenase 1 family member L1)
- ANGPTL4 (angiopoietin like 4)
- APLNR (apelin receptor)
- APOD (apolipoprotein D)
- APOLD1 (apolipoprotein L domain containing 1)
- ASPA (aspartoacylase)
- ATXN7 (ataxin 7)
- BAG3 (BAG cochaperone 3)
- BAZ2B (bromodomain adjacent to zinc finger domain 2B)
- BCAS1 (brain enriched myelin associated protein 1)
- CA2 (carbonic anhydrase 2)
- CAPN3 (calpain 3)
- CD44 (CD44 molecule (IN blood group))
- CEBPD (CCAAT enhancer binding protein delta)
- CFH (complement factor H)
- CLDN5 (claudin 5)
- CLK1 (CDC like kinase 1)
- COL4A5 (collagen type IV alpha 5 chain)
- CTNNAL1 (catenin alpha like 1)
- CYBRD1 (cytochrome b reductase 1)
- DDIT4 (DNA damage inducible transcript 4)
- EFHD1 (EF-hand domain family member D1)
- ERBIN (erbb2 interacting protein)
- FGF2 (fibroblast growth factor 2)
- GJA1 (gap junction protein alpha 1)
- GRAMD2B (GRAM domain containing 2B)
- HBB (hemoglobin subunit beta)
- HBD (hemoglobin subunit delta)
- HIPK2 (homeodomain interacting protein kinase 2)
- HSPA2 (heat shock protein family A (Hsp70) member 2)
- ID1 (inhibitor of DNA binding 1)
- ID4 (inhibitor of DNA binding 4)
- IFITM1 (interferon induced transmembrane protein 1)
- IFITM2 (interferon induced transmembrane protein 2)
- IFITM3 (interferon induced transmembrane protein 3)
- ITGB4 (integrin subunit beta 4)
- ITPKB (inositol-trisphosphate 3-kinase B)
- ITPRID2 (ITPR interacting domain containing 2)
- KAT2B (lysine acetyltransferase 2B)
- LAMP2 (lysosome associated membrane protein 2)
- LEPR (leptin receptor)
- LRIG1 (leucine rich repeats and immunoglobulin like domains 1)
- LTBP3 (latent transforming growth factor beta binding protein 3)
- LYZ (lysozyme)
- MAL (mal, T cell differentiation protein (MAL blood group))
- MBP (myelin basic protein)
- MOBP (myelin associated oligodendrocyte basic protein)
- MOG (myelin oligodendrocyte glycoprotein)
- MT1X (metallothionein 1X)
- MT2A (metallothionein 2A)
- NFKBIA (NFKB inhibitor alpha)
- NPC1 (NPC intracellular cholesterol transporter 1)
- PALLD (palladin, cytoskeletal associated protein)
- PDK4 (pyruvate dehydrogenase kinase 4)
- PLEKHB1 (pleckstrin homology domain containing B1)
- PLIN2 (perilipin 2)
- PLSCR1 (phospholipid scramblase 1)
- PLSCR4 (phospholipid scramblase 4)
- PMP22 (peripheral myelin protein 22)
- RAPGEF6 (Rap guanine nucleotide exchange factor 6)
- RASSF4 (Ras association domain family member 4)
- RGS1 (regulator of G protein signaling 1)
- RHOBTB3 (Rho related BTB domain containing 3)
- RYR3 (ryanodine receptor 3)
- S100A8 (S100 calcium binding protein A8)
- S100B (S100 calcium binding protein B)
- SEPTIN4 (septin 4)
- SERPING1 (serpin family G member 1)
- SGK1 (serum/glucocorticoid regulated kinase 1)
- SPP1 (secreted phosphoprotein 1)
- SRGN (serglycin)
- STOM (stomatin)
- TGM2 (transglutaminase 2)
- TIMP1 (TIMP metallopeptidase inhibitor 1)
- TJP2 (tight junction protein 2)
- TM4SF1 (transmembrane 4 L six family member 1)
- TMBIM1 (transmembrane BAX inhibitor motif containing 1)
- TNS1 (tensin 1)
- TXNIP (thioredoxin interacting protein)
- VAMP3 (vesicle associated membrane protein 3)
- VIM (vimentin)
- VPS13C (vacuolar protein sorting 13 homolog C)
- VWF (von Willebrand factor)
- ZBTB16 (zinc finger and BTB domain containing 16)
- ZCCHC24 (zinc finger CCHC-type containing 24)
